gastroschisis
Homo sapiens, Rat Genome Database disease ontology annotations

A congenital defect with major fissure in the ABDOMINAL WALL lateral to, but not at, the UMBILICUS. This results in the extrusion of VISCERA. Unlike OMPHALOCELE, herniated structures in gastroschisis are not covered by a sac or PERITONEUM.

Identifier: DOID:11044
Synonyms: congenital fissure of the abdominal cavity; gastroschises
Parent terms: is a physical disorder; is a Abdominal Hernia; is a Musculoskeletal Abnormalities
Evidence codes: IAGP association of genotype and phenotype; ISO sequence orthology; ISS sequence or structural similarity

Genes annotated directly (11):
- ADD1 (adducin 1): IAGP PMID:17051589
- DMD (dystrophin): IAGP from ClinVar PMID:21681106
- EP300 (EP300 lysine acetyltransferase): IAGP from ClinVar PMID:25741868
- IGF1R (insulin like growth factor 1 receptor): ISO PMID:23381816
- KAT6B (lysine acetyltransferase 6B): IAGP from ClinVar PMID:25741868
- KIF1A (kinesin family member 1A): IAGP from ClinVar PMID:25741868
- KIT (KIT proto-oncogene, receptor tyrosine kinase): severity, ISO PMID:15486901
- LRP1 (LDL receptor related protein 1): ISS from MouseDO
- NOS2 (nitric oxide synthase 2): ISO PMID:21960425
- OGT (O-linked N-acetylglucosamine (GlcNAc) transferase): IAGP from ClinVar PMID:25741868
- TRIP12 (thyroid hormone receptor interactor 12): IAGP from ClinVar PMID:25741868
